GSK2225749A
Homo sapiens, Probes & Drugs

Targets (11):
- AAK1 (AP2 associated kinase 1): inhibitor; biochemical pActivity 6.89
- ACVR1B (activin A receptor type 1B): inhibitor; biochemical pActivity 6.53
- AURKA (aurora kinase A): biochemical pActivity 6.7
- AURKB (aurora kinase B): biochemical pActivity 5.5
- BMP2K (BMP2 inducible kinase): inhibitor; biochemical pActivity 6.26
- BUB1 (BUB1 mitotic checkpoint serine/threonine kinase): inhibitor; biochemical pActivity 5.72
- MELK (maternal embryonic leucine zipper kinase): inhibitor; biochemical pActivity 6.08
- PDPK1 (3-phosphoinositide dependent protein kinase 1): biochemical pActivity 7.7
- ROCK1 (Rho associated coiled-coil containing protein kinase 1): biochemical pActivity 5.6
- TESK2 (testis associated actin remodelling kinase 2): inhibitor; biochemical pActivity 5.79
- TGFBR1 (transforming growth factor beta receptor 1): inhibitor; biochemical pActivity 6.3
